Disease: severe pre-eclampsia
Species: Homo sapiens
Database: Alliance of Genome Resources disease annotations
Description: A pre-eclampsia that has symptom at least one of the following: SBP of 160mm HG or higher or DPB of 110mm HG or higher on 2 occasions at least 6 hours apart, proteinuria more than 5g in a 24-hour collection, pulmonary edema or cyanosis, oliguria, persistent headaches, epigastric pain and/or impaired liver function, thrombocytopenia, oligohydramnios, decreased fetal growth or placental abruption.
Identifier: DOID:13129
Synonyms: antepartum severe pre-eclampsia; postpartum severe pre-eclampsia; severe preeclampsia; severe pre-eclampsia, with delivery
Parent terms: is a pre-eclampsia
Child terms with annotated genes: HELLP syndrome (6)
Evidence codes: IAGP association of genotype and phenotype; IDA direct assay; IEP expression pattern

Associated genes (11):
- RBP4 (retinol binding protein 4): marker, IEP PMID:19573524; IEP PMID:27279411; IEP PMID:31949674
- ACVR1 (activin A receptor type 1): marker, IEP PMID:24331737
- ERAP1 (endoplasmic reticulum aminopeptidase 1): marker, IEP PMID:24331737
- MIR210 (microRNA 210): marker, IEP PMID:31487655; IEP PMID:33778218
- COL4A2 (collagen type IV alpha 2 chain): marker, IEP PMID:24331737
- APEX1 (apurinic/apyrimidinic endodeoxyribonuclease 1): implicated, IAGP PMID:24619222
- MIR155 (microRNA 155): marker, IEP PMID:31487655
- LNPEP (leucyl and cystinyl aminopeptidase): marker, IEP PMID:24331737
- ERAP2 (endoplasmic reticulum aminopeptidase 2): marker, IEP PMID:24331737
- GPX3 (glutathione peroxidase 3): marker, IEP PMID:8476834
- H19 (H19 imprinted maternally expressed transcript): implicated, IDA PMID:24969494

Further genes annotated to more specific terms (6):
- ADAMTS13 (ADAM metallopeptidase with thrombospondin type 1 motif 13)
- AHSP (alpha hemoglobin stabilizing protein)
- CD40LG (CD40 ligand)
- ERBB2 (erb-b2 receptor tyrosine kinase 2)
- FAS (Fas cell surface death receptor)
- FASLG (Fas ligand)
